# ICI-118551

Organism: Homo sapiens
Source: DSigDB
Evidence: ChEMBL activity

Targets (1):
- ADRB2 (adrenoceptor beta 2)
